Organism: Aspergillus nidulans FGSC A4
Source: Gene Ontology annotations
Aspect: biological process
Evidence codes: IDA direct assay; IMP mutant phenotype

Genes annotated directly (1):
- uapA: acts upstream of or within, IDA PMID:16096268; IDA PMID:16923727; IMP PMID:1089904; IMP PMID:21722649 | involved in, IDA PMID:20002879

GO term: urate transport
The directed movement of urate into, out of or within a cell, or between cells, by means of some agent such as a transporter or pore.
Identifier: GO:0015747
Synonyms: urate transmembrane transport; uric acid transport
Parent terms: is a nitrogen compound transport
